# KLF2 (KLF transcription factor 2)

Organism: Homo sapiens
Source: ChEA3 tissue library, hematopoietic
Content: genes co-expressed with the factor in samples of this tissue

Co-expressed genes (300):
JUNB, KLF6, RHOB, JUN, FOSB, IER2, MCL1, PPP1R15A, ZFP36, JUND, DUSP1, MIDN, ARHGAP4, CSRNP1, MYO15B, LRCH4, PTGER4, H1-10, MAPK8IP3, ARHGEF1, ATF3, FMNL1, MID1IP1, PER1, SUN2,
PNPLA2, MYADM, TSC22D3, RASGRP2, FBRS, VIM, ANXA1, GRK2, ARHGAP45, LENG8, INPPL1, GMIP, HDAC10, ADGRE5, KLF4, CLASRP, ZC3H12A, NFKBIZ, NPEPL1, SPI1, PIM3, CCDC88B, ANAPC2, CLCN7, LIMD2,
RIN3, MEF2D, PLXNB2, IRS2, CICP14, TNFAIP3, PARP10, ZNF316, TRIB1, ATG16L2, CH507-42P11.8, FOSL2, RGCC, RNF166, CIC, SLC22A31, CITED2, PPP1R12C, RP11-488L18.4, LTB4R2, EFHD2, LINC03052, BTG1, RP11-736G13.2, RP11-432M8.6,
SLC25A15P2, RP11-293B7.1, STH, FIGLA, PBX2, ARRB2, PLK3, RNASET2, BRD2, FRAT1, PITPNM1, SRRM2, STX11, ZFAND5, ELOCP23, ATF4, SF1, ZYX, CTC-499B15.1, TMEM259, DGKZ, BTG2, FOS, BCL6, ACAP3,
MBD6, KRT18P46, GAS7, TAS2R1, ARL8A, TCIRG1, ZNF467, SBNO2, MYO1G, ALKAL1, NBEAL2, AC093162.5, EHBP1L1, WAS, USF2, RP3-431A14.4, ELF4, CRIP1, PPP1R9B, RP11-10I6.2, NOP53, UBC, ARHGEF18, STAT6, STAC3,
RP11-958N24.1, UBALD1, ZDHHC8, SH3GLB2, FLACC1, HLA-B, PREX1, MYO1F, CYBA, ZBTB7B, ARHGAP33, TEPSIN, PLCB2, TP53I13, STMN1P2, CTSZ, ABHD17A, RP11-432M8.1, CARD9, LMF2, AHNAK, CEBPD, TBC1D9B, APOBR, REXO1,
IFFO2, PLEKHM2, SIPA1, PRAM1, TLE5, RARA, DCAF15, KLF16, RASAL3, CHMP4B, CFP, RP11-119H12.5, ATXN7L3, TNK2, SLC75A1, KIFC2, RP11-1212A22.1, NFIL3, PKD1P1, SH3BP1, TGOLN2, OTUD1, GNAI2, ARAP1, CCNL1,
MARK2, CYTH1, PTK2B, SSH3, MAFK, RELT, CENPUP1, RP5-966M1.6, KLF13, VSIR, ZMIZ2, RAB5C, LMNA, UNC93B1, TYK2, PLXND1, HLA-C, DLG4, CBX4, MYO18A, PPP1R18, PGBP, UQCC5, PBXIP1, NCOR2,
MAN2B1, ARHGAP30, SYNGAP1, OSBPL5, CSNK1G2, RALY, PIEZO1, CD93, FLNA, TPPP3, RNF44, CORO1A, ADAM8, CHPF2, PPP1R15B, CDKN1B, OS9, GAA, DGKD, MYO9B, HSPE1P1, MYH9, KDM2A, DDX39B, ARHGDIA,
NDOR1, SPATA2L, TSC22D4, AKAP17A, LSM14B, PNPLA6, MIB2, NEURL4, ITGB2, AKIRIN2, PKN1, MAP3K11, ACADVL, CSK, AC008132.14, FUT4, OGFR, MAP7D1, GADD45B, SBF1, RPS6KA4, NR4A1, TREM1, PHF1, PTP4A1,
AKT1, TAMALIN, CCDC188, USF1, APLP2, MAPKAPK2, KMT2D, ARRDC1, TPPP, DENND4B, MLLT6, INTS1, ZNF865, FLII, CTB-50E14.5, RGL2, TUBGCP6, TELO2, TECPR1, BCL3, ARHGEF2, CAPN1, MYF6, RP11-7F17.1, EMP3,
EMILIN2, KCNAB2, NFAM1, DOCK2, SLC38A10, PRR12, TTC7A, ZDHHC1, MBOAT7, RALGDS, AHR, PFKL, NFKBIA, HNRNPL, GRK6, ZNF598, STIMATE-MUSTN1, TXNIP, RNPEPL1, UBALD2, SERTAD2, HLX, ETS2, SH2B1, VN1R78P
